GO term: 3'(2'),5'-bisphosphate nucleotidase activity
Species: Macaca mulatta
Database: Gene Ontology annotations
Description: Catalysis of the reaction: adenosine 3',5'-bisphosphate + H2O = adenosine 5'-phosphate + phosphate.
Identifier: GO:0008441
Synonyms: 3'(2'),5' bisphosphate nucleotidase activity
Parent terms: is a nucleotidase activity
Aspect: molecular function
Evidence codes: IBA biological aspect of ancestor; IEA electronic annotation

Genes annotated directly (2):
- BPNT2 (3'(2'), 5'-bisphosphate nucleotidase 2): enables, IBA; IEA
- BPNT1 (3'(2'), 5'-bisphosphate nucleotidase 1): enables, IEA; IBA
